Organism: Homo sapiens
Source: Harmonizome dataset TISSUES Curated Tissue Protein Expression Evidence Scores
Set type: tissue
Association: protein-tissue associations by integrating evidence from manual literature curation
Measurement: association by literature curation

Genes (2168):
A2ML1, AAAS, AAGAB, AAK1, AARS1, AASDHPPT, AATF, ABCA2, ABCA7, ABCB1, ABCB9, ABCC1, ABCC10, ABCC2, ABCC3, ABCC4, ABCC5, ABCD1, ABCF1, ABCF3, ABHD17A, ABHD17AP1, ABHD4, ABI1, ABI2,
ABL1, ABL2, ABLIM1, ABLIM3, ABRAXAS1, ABRAXAS2, ACAA2, ACACA, ACACB, ACAD11, ACAD8, ACAP2, ACAP3, ACBD3, ACBD5, ACBD6, ACD, ACIN1, ACLY, ACO2, ACOT13, ACOX1, ACP6, ACSL3, ACSL4,
ACSL5, ACSS2, ACTL6A, ACTR5, ACTR8, ADAM17, ADAM32, ADAM9, ADAR, ADARB1, ADCY6, ADCY8, ADCY9, ADD1, ADD3, ADGRB3, ADGRE5, ADGRF5, ADGRG1, ADGRG2, ADGRG6, ADM5, ADNP, ADRM1, AEBP2,
AFAP1, AFDN, AFF1, AFF3, AFF4, AFTPH, AGAP1, AGAP3, AGFG1, AGPS, AGTPBP1, AHCTF1, AHCYL1, AHCYL2, AHDC1, AHI1, AHNAK, AHNAK2, AHSA1, AHSG, AIDA, AIF1L, AIFM1, AIMP1, AJUBA,
AK6, AKAP1, AKAP10, AKAP11, AKAP12, AKAP13, AKAP17A, AKAP6, AKAP8, AKAP8L, AKIRIN1, AKIRIN2, AKT1, AKT1S1, AKT2, ALDH1L2, ALDH3A1, ALDOA, ALG1, ALG3, ALKBH5, ALKBH6, ALMS1, ALPI, ALPL,
ALPP, ALS2, ALS2CL, ALYREF, AMBRA1, AMD1, AMER1, AMFR, AMIGO1, AMIGO2, AMMECR1, AMOTL1, AMOTL2, AMPD2, ANAPC1, ANAPC2, ANAPC4, ANAPC5, ANAPC7, ANK1, ANK3, ANKHD1, ANKIB1, ANKLE2, ANKRD11,
ANKRD12, ANKRD13D, ANKRD17, ANKRD26, ANKRD27, ANKRD28, ANKRD54, ANKS1A, ANKS6, ANKZF1, ANLN, ANP32A, ANP32B, ANP32E, ANTXR1, ANXA1, ANXA3, ANXA5, ANXA8, ANXA8L1, AP1AR, AP1S1, AP2A1, AP2B1, AP2M1,
AP2S1, AP3B1, AP3D1, AP4E1, APAF1, APBA3, APBB1IP, APBB2, APC, APEH, APEX2, APH1A, API5, APOL2, APPBP2, APPL1, AQR, ARAF, ARAP1, ARAP3, ARCN1, ARF1, ARFGAP1, ARFGAP2, ARFGAP3,
ARFGEF1, ARFGEF2, ARFGEF3, ARFIP1, ARFIP2, ARGLU1, ARHGAP1, ARHGAP11A, ARHGAP12, ARHGAP17, ARHGAP21, ARHGAP23, ARHGAP29, ARHGAP35, ARHGAP39, ARHGAP4, ARHGAP42, ARHGAP45, ARHGAP5, ARHGDIA, ARHGEF1, ARHGEF10, ARHGEF11, ARHGEF12, ARHGEF16,
ARHGEF17, ARHGEF18, ARHGEF2, ARHGEF28, ARHGEF40, ARHGEF5, ARHGEF7, ARID1A, ARID1B, ARID2, ARID3A, ARID3B, ARID4A, ARID4B, ARL3, ARL6IP4, ARL6IP6, ARMC1, ARMC10, ARMC6, ARMC7, ARMCX3, ARNT, ARNT2, ARPC1A,
ARPC4, ARPC5L, ARPP19, ARRB1, ARVCF, ASAP1, ASAP2, ASB8, ASB9, ASCC1, ASCC2, ASCC3, ASF1A, ASF1B, ASH1L, ASH2L, ASL, ASMTL, ASPH, ASPHD1, ASPM, ASS1, ASTN2, ASXL1, ASXL2,
ATAD1, ATAD2, ATAD2B, ATAD3A, ATAD5, ATF1, ATF2, ATF4, ATF6, ATF7, ATF7IP, ATG13, ATG14, ATG16L1, ATG2A, ATG2B, ATG4B, ATG7, ATG9A, ATL2, ATL3, ATM, ATN1, ATP11C, ATP13A1,
ATP13A3, ATP1A1, ATP1A2, ATP2A2, ATP2B1, ATP2B2, ATP2C1, ATP2C2, ATP6AP2, ATP6V0A2, ATP6V0A4, ATP6V1E2, ATP6V1H, ATP7A, ATR, ATRIP, ATRX, ATXN1, ATXN10, ATXN1L, ATXN2, ATXN2L, ATXN7L3, AUP1, AURKA,
AURKB, AVEN, AVL9, AVPI1, AXIN1, AXL, AZI2, B2M, B4GALNT2, B4GALT1, BABAM1, BABAM2, BACH1, BAD, BAG1, BAG2, BAG3, BAG6, BAGE3, BAHD1, BAIAP2, BAIAP2L1, BANF1, BANP, BAP1,
BARD1, BASP1, BAZ1A, BAZ1B, BAZ2A, BAZ2B, BBX, BCAR1, BCAR3, BCAS2, BCAS3, BCCIP, BCDIN3D, BCKDHA, BCKDK, BCL2L12, BCL2L13, BCL2L2, BCL7A, BCL7B, BCL7C, BCL9, BCL9L, BCLAF1, BCLAF3,
BCOR, BCORL1, BCR, BDP1, BECN1, BEGAIN, BEND7, BET1, BET1L, BICC1, BICD2, BIN1, BIN3, BIRC2, BIRC5, BIRC6, BLM, BLOC1S2, BLOC1S3, BLTP1, BLTP2, BLVRA, BLZF1, BMP2K, BMPR2,
BMS1, BNC2, BNIP2, BNIP3, BNIP3L, BOD1L1, BOP1, BORA, BPIFB1, BPTF, BRAF, BRAP, BRAT1, BRCA1, BRD1, BRD2, BRD3, BRD4, BRD7, BRD8, BRD9, BRF1, BRF2, BRI3, BRIP1,
BRIX1, BROX, BRPF1, BRPF3, BRWD1, BRWD3, BSG, BST2, BUB1, BUB1B, BUB3, BUD13, BYSL, BZW1, BZW2, C14orf119, C14orf93, C19orf33, C19orf47, C1orf198, C1orf35, C1orf52, C1QBP, C2CD2, C2CD2L,
C2CD3, C2CD5, C9orf78, CA5BP1, CA9, CAAP1, CABIN1, CABLES1, CABLES2, CACTIN, CAD, CALD1, CALHM3, CALM1, CALM2, CALM3, CALU, CAMK1D, CAMK2B, CAMK2D, CAMK2G, CAMKK1, CAMKK2, CAMSAP1, CAMSAP2,
CAMSAP3, CAND1, CANX, CAP1, CAPG, CAPRIN1, CAPZA1, CAPZA2, CARD14, CARHSP1, CARMIL1, CARS1, CASC3, CASKIN2, CASP4, CASP8AP2, CASP9, CASQ2, CAST, CASZ1, CAV1, CAV2, CBARP, CBFA2T2, CBFB,
CBL, CBLB, CBLL1, CBX1, CBX3, CBX4, CBX5, CBX6, CBX8, CC2D1A, CCAR1, CCAR2, CCDC125, CCDC137, CCDC25, CCDC50, CCDC6, CCDC61, CCDC66, CCDC86, CCDC88A, CCDC88C, CCDC9, CCDC9B, CCNA2,
CCNB1, CCNB1IP1, CCNB2, CCND3, CCNE1, CCNE2, CCNH, CCNK, CCNL1, CCNL2, CCNO, CCNT1, CCNT2, CCNY, CCNYL1, CCT2, CCT8, CCZ1, CCZ1B, CD27, CD276, CD2AP, CD2BP2, CD44, CD55,
CD58, CD59, CD83, CD99L2, CDC123, CDC16, CDC20, CDC23, CDC25B, CDC25C, CDC26, CDC27, CDC37, CDC37L1, CDC40, CDC42, CDC42BPA, CDC42BPB, CDC42EP1, CDC42EP2, CDC42EP3, CDC42EP4, CDC45, CDC5L, CDC6,
CDC73, CDCA2, CDCA3, CDCA5, CDCA7L, CDCA8, CDH10, CDH13, CDK1, CDK10, CDK11A, CDK12, CDK13, CDK14, CDK16, CDK17, CDK18, CDK19, CDK2, CDK5, CDK5RAP2, CDK7, CDK9, CDKAL1, CDKL5,
CDKN1A, CDKN1B, CDKN1C, CDKN2AIP, CDR2, CDS2, CDT1, CDV3, CDYL, CEBPG, CEBPZ, CELSR1, CELSR2, CELSR3, CENPA, CENPB, CENPC, CENPE, CENPF, CENPH, CENPL, CENPM, CENPN, CENPQ, CENPT,
CENPU, CENPV, CEP131, CEP152, CEP170, CEP170B, CEP192, CEP250, CEP350, CEP43, CEP44, CEP55, CEP68, CEP72, CEP76, CEP85, CEP95, CEP97, CEPT1, CERS2, CERT1, CETN2, CFAP70, CFDP1, CFL1,
CFL2, CFTR, CGAS, CGGBP1, CGN, CHAF1A, CHAF1B, CHAMP1, CHCHD3, CHCHD6, CHD1, CHD1L, CHD2, CHD3, CHD4, CHD6, CHD7, CHD8, CHD9, CHEK1, CHERP, CHLSN, CHML, CHMP2B, CHMP3,
CHMP4A, CHMP4B, CHMP5, CHMP7, CHORDC1, CHRAC1, CHST15, CHTF18, CHTOP, CHUK, CHURC1, CIAPIN1, CIB1, CIC, CILK1, CINP, CIP2A, CIRBP, CIRSR, CISD2, CIT, CITED1, CIZ1, CKAP2, CKAP2L,
CKAP4, CKAP5, CKB, CLASP1, CLASP2, CLASRP, CLCC1, CLCN7, CLDN12, CLGN, CLINT1, CLIP1, CLK1, CLK2, CLK3, CLK4, CLMN, CLN3, CLN6, CLNS1A, CLPX, CLSPN, CLTA, CLTC, CLTCL1,
CLUH, CMBL, CMIP, CMSS1, CMTM6, CMTR1, CNKSR1, CNNM3, CNOT1, CNOT2, CNOT3, CNOT4, CNPPD1, CNPY3, CNTROB, COA8, COASY, COBL, COBLL1, COG1, COG3, COG5, COG7, COIL, COLEC11,
COLGALT1, COMMD4, COPA, COPB2, COPE, COPS3, COPS5, COPS8, CORO1B, CORO7, COTL1, CPD, CPEB1, CPEB3, CPEB4, CPM, CPNE3, CPNE5, CPNE8, CPSF1, CPSF2, CPSF3, CPSF4, CPSF6, CPSF7,
CPT2, CRAMP1, CREB1, CREB3, CREB3L2, CREB5, CREBBP, CREBRF, CREBZF, CREM, CRIM1, CRIP2, CRK, CRKL, CRTC1, CRTC2, CRTC3, CRYBG1, CSDE1, CSN1S1, CSNK1A1, CSNK1D, CSNK1E, CSNK1G2, CSNK1G3,
CSNK2A2, CSNK2B, CSPP1, CSRP1, CSTF2, CSTF3, CTAG2, CTBP1, CTBP2, CTCF, CTDNEP1, CTDP1, CTDSPL2, CTIF, CTNNA1, CTNNAL1, CTNNB1, CTNNBL1, CTNND1, CTPS1, CTPS2, CTR9, CTTN, CTTNBP2NL, CTU1,
CTU2, CUEDC2, CUL1, CUL2, CUL4A, CUL4B, CUL5, CUL7, CUL9, CUX1, CUX2, CWC15, CWC22, CWF19L2, CXADR, CXCR4, CXXC1, CYB5B, CYB5R3, CYBRD1, CYLD, CYP1A1, CYP4F12, CYSRT1, DAB2,
DAB2IP, DAGLB, DAP, DAP3, DAPK2, DAPK3, DAXX, DBF4, DBI, DBN1, DBNL, DBP, DBR1, DCAF15, DCAF6, DCAF7, DCAF8, DCBLD1, DCBLD2, DCK, DCLRE1A, DCLRE1C, DCP1A, DCP1B, DCP2,
DCTD, DCTN1, DCTN2, DCTPP1, DCX, DDB2, DDHD1, DDI2, DDR2, DDX1, DDX10, DDX11, DDX11L8, DDX17, DDX20, DDX21, DDX23, DDX24, DDX27, DDX31, DDX39A, DDX39B, DDX3X, DDX41, DDX42,
DDX46, DDX47, DDX49, DDX5, DDX50, DDX51, DDX52, DDX54, DDX55, DDX56, DDX59, DEGS1, DEK, DENND1A, DENND1B, DENND4A, DENND4C, DENND5A, DENND5B, DENND6A, DENR, DEPDC1, DEPDC5, DEPTOR, DERL1,
DESI1, DFFA, DGCR8, DHCR7, DHPS, DHRS4, DHX16, DHX29, DHX30, DHX33, DHX34, DHX36, DHX38, DHX57, DHX8, DHX9, DIAPH1, DIAPH3, DICER1, DIDO1, DIMT1, DIP2B, DIS3, DIS3L2, DIXDC1,
DKC1, DLG1, DLG5, DLGAP4, DLGAP5, DLX2, DMAP1, DMBX1, DMD, DMRT3, DMTN, DMXL2, DNAAF2, DNAH17, DNAH8, DNAJA1, DNAJA2, DNAJA4, DNAJB4, DNAJB6, DNAJC1, DNAJC13, DNAJC15, DNAJC17, DNAJC19,
DNAJC2, DNAJC21, DNAJC5, DNAJC6, DNAJC8, DNAJC9, DNALI1, DNASE1L1, DNER, DNM1, DNM1L, DNM2, DNMBP, DNMT1, DNMT3A, DNMT3B, DNPH1, DNTTIP1, DNTTIP2, DOCK1, DOCK10, DOCK11, DOCK4, DOCK5, DOCK6,
DOCK7, DOCK8, DOCK9, DOK1, DONSON, DOT1L, DPF2, DPH2, DPM1, DPP10, DPYSL2, DPYSL3, DR1, DRAP1, DROSHA, DSG1, DSG2, DSN1, DSP, DST, DSTN, DTD1, DTL, DTNB, DTNBP1,
DTX2, DTX3L, DUS2, DUS3L, DUSP14, DUSP16, DUSP9, DUT, DVL2, DVL3, DYM, DYNC1H1, DYNC1I2, DYNC1LI1, DYNC1LI2, DYRK1A, DZANK1, E2F1, E2F2, E2F4, E2F7, E2F8, E4F1, EAF1, EAF2,
EAPP, EBAG9, EBNA1BP2, EBP, ECD, ECE1, ECPAS, ECT2, EDC3, EDC4, EDF1, EEA1, EED, EEF1A1, EEF1AKMT2, EEF1B2, EEF1D, EEF1E1, EEF2, EEF2K, EFCAB5, EFHD2, EFNB1, EFR3A, EFTUD2,
EGFR, EGLN1, EHBP1, EHBP1L1, EHD1, EHD2, EHD4, EHMT1, EHMT2, EI24, EIF1, EIF1AD, EIF2A, EIF2AK1, EIF2AK2, EIF2AK3, EIF2AK4, EIF2B4, EIF2B5, EIF2S2, EIF3A, EIF3B, EIF3D, EIF3E, EIF3F,
EIF3G, EIF3H, EIF3J, EIF3K, EIF3L, EIF4A1, EIF4A3, EIF4B, EIF4EBP1, EIF4EBP2, EIF4ENIF1, EIF4G1, EIF4G2, EIF4G3, EIF4H, EIF5, EIF5A, EIF5B, EIF6, ELAC2, ELAVL1, ELAVL2, ELF1, ELF2, ELF3,
ELF4, ELFN2, ELK1, ELK3, ELL, ELL2, ELMO2, ELOVL5, ELP1, ELP3, EMC4, EMD, EME1, EMG1, EML3, EML4, EMSY, ENAH, ENO1, ENO2, ENOSF1, ENOX1, ENOX2, ENSA, ENTREP3,
EP300, EP400, EPB41, EPB41L1, EPB41L2, EPB41L3, EPB41L4A, EPB41L5, EPC1, EPC2, EPDR1, EPHA2, EPHB2, EPHB3, EPHB4, EPM2AIP1, EPN1, EPN2, EPOP, EPRS1, EPS15, EPS15L1, EPS8, EPS8L1, EPS8L2,
ERAL1, ERBB2, ERBIN, ERC1, ERCC6, ERCC6L, ERCC6L2, ERF, ERGIC2, ERLIN1, ERMP1, ERO1A, ERP29, ERP44, ERRFI1, ESCO1, ESCO2, ESF1, ESPL1, ESRP2, ESRRA, ESS2, ESYT1, ESYT2, ETFBKMT,
ETS2, ETV4, ETV6, EVI5, EVL, EVPL, EXO1, EXOC1, EXOC4, EXOC5, EXOC8, EXOSC1, EXOSC10, EXOSC2, EXOSC3, EXOSC4, EXOSC5, EXOSC9, EYA4, EZH2, F11R, FAAP100, FADD, FAF1, FAM110B,
FAM114A1, FAM114A2, FAM120A, FAM133B, FAM13A, FAM174C, FAM234B, FAM241B, FAM50B, FAM76B, FAM89B, FAM8A1, FANCA, FANCD2, FANCE, FANCI, FARP1, FARP2, FARSA, FAS, FASN, FASTKD2, FASTKD5, FAT1, FBL,
FBLL1, FBXL20, FBXL5, FBXO30, FBXO38, FBXO5, FBXO9, FBXW5, FBXW9, FCHO2, FDX1, FEN1, FER, FERMT1, FERMT2, FGD1, FGD6, FGFR3, FHIP1B, FHL2, FHOD1, FICD, FIGNL1, FIP1L1, FKBP15,
FKBP1A, FKBP3, FKBP4, FKBP5, FLAD1, FLCN, FLG2, FLII, FLNA, FLNB, FLOT1, FLVCR1, FLYWCH1, FLYWCH2, FMNL1, FMNL2, FMNL3, FMO2, FMR1, FN1, FNBP1, FNBP1L, FNBP4, FNDC11, FNDC3A,
FNDC3B, FNIP1, FNTA, FOLR1, FOSL1, FOSL2, FOXA1, FOXC1, FOXC2, FOXI1, FOXJ2, FOXJ3, FOXK1, FOXK2, FOXM1, FOXO1, FOXO3, FOXP1, FOXP4, FRA10AC1, FRK, FRMD5, FRMD6, FRMD8, FRS2,
FRYL, FSAF1, FSCN1, FTH1, FTO, FTSJ1, FTSJ3, FUBP1, FUBP3, FUNDC1, FXR1, FXR2, FYN, FYTTD1, FZD6, FZR1, G3BP1, G3BP2, G6PD, GAB1, GAB2, GABPB2, GADD45GIP1, GAK, GAL,
GALE, GAPDH, GAPVD1, GAS2, GAS2L1, GAS2L3, GAS6, GATA3, GATA6, GATAD2A, GATAD2B, GBF1, GCC1, GCC2, GCFC2, GCLC, GCN1, GCOM1, GDI2, GEMIN4, GEMIN5, GEMIN6, GEMIN8, GFER, GFPT1,
GFPT2, GGNBP2, GIGYF1, GIGYF2, GINS2, GINS4, GIT1, GIT2, GKAP1, GLCCI1, GLE1, GLG1, GLI2, GLI4, GLYR1, GMEB1, GMEB2, GMIP, GMNN, GMPS, GNA11, GNAS, GNB4, GNG12, GNL1,
GNL2, GNL3, GOLGA1, GOLGA2, GOLGA3, GOLGA4, GOLGA5, GOLGB1, GOLIM4, GOLM2, GORAB, GORASP1, GORASP2, GPAM, GPANK1, GPAT3, GPATCH1, GPATCH2, GPATCH4, GPATCH8, GPBP1L1, GPHN, GPI, GPKOW, GPN1,
GPN2, GPR158, GPR160, GPRC5A, GPRC5C, GPS1, GPS2, GPSM1, GPSM2, GRAMD1A, GRAMD1B, GRAMD2B, GRAMD4, GRB10, GRB2, GRB7, GRIPAP1, GRK5, GRK6, GRN, GRSF1, GRTP1, GRWD1, GSDMC, GSDMD,
GSK3A, GSK3B, GSTK1, GTF2A1, GTF2B, GTF2E1, GTF2F1, GTF2F2, GTF2I, GTF2IRD1, GTF3C1, GTF3C2, GTF3C3, GTF3C4, GTPBP1, GTPBP4, GTSE1, GUK1, GULP1, GYS1, H1-10, H1-2, H1-3, H1-4, H1-5,
H2AC20, H2AX, H2BC12, H2BC5, H2BW2, H3-4, H4C1, H4C11, H4C12, H4C13, H4C14, H4C15, H4C16, H4C2, H4C3, H4C4, H4C5, H4C6, H4C8, H4C9, HABP4, HACD1, HACD3, HAGH, HARS2,
HASPIN, HAUS1, HAUS6, HAUS7, HAUS8, HAVCR1, HBS1L, HCFC1, HCN2, HDAC1, HDAC2, HDAC3, HDAC4, HDAC7, HDDC3, HDGF, HDLBP, HEATR1, HEATR5B, HEATR6, HECA, HECTD1, HECTD4, HECW2, HELLS,
HELZ, HERC1, HERC2, HERC4, HEXD, HEXIM1, HEXIM2, HGS, HGSNAT, HIGD1A, HILPDA, HINT1, HINT3, HIP1, HIP1R, HIRA, HIRIP3, HIVEP1, HJURP, HLA-DRB1, HLCS, HLTF, HM13, HMBOX1, HMG20A,
HMGA1, HMGB1, HMGCS1, HMGN1, HMGN3, HMGN4, HMGN5, HMGXB4, HMMR, HMOX1, HNRNPA1, HNRNPA2B1, HNRNPA3, HNRNPAB, HNRNPC, HNRNPD, HNRNPDL, HNRNPF, HNRNPH1, HNRNPH2, HNRNPH3, HNRNPK, HNRNPL, HNRNPLL, HNRNPM,
HNRNPU, HNRNPUL1, HOMEZ, HOOK1, HOOK2, HOOK3, HOXA5, HOXC10, HOXC11, HOXD9, HP1BP3, HPS5, HRAS, HRH1, HRNR, HS1BP3, HSBP1, HSF1, HSF2BP, HSFX1, HSFX2, HSP90AA1, HSP90AB1, HSP90AB2P, HSP90B1,
HSPA12A, HSPA1A, HSPA1B, HSPA4, HSPA4L, HSPA5, HSPA8, HSPB1, HSPB8, HSPBP1, HSPD1, HSPE1, HSPH1, HTATSF1, HTT, HUWE1, HYCC1, HYPK, IARS1, IBTK, ICAM1, ICE1, ICE2, IER3, IFI16,
IFIH1, IFIT3, IFITM1, IFITM2, IFITM3, IFRD1, IFRD2, IFT172, IFT43, IGDCC4, IGF1R, IGF2BP1, IGF2BP2, IGF2BP3, IGF2R, IGFBP1, IGHMBP2, IK, IKBKB, IKBKG, IL17RB, IL1RAP, IL36RN, IL6ST, ILF2,
ILF3, ILK, ILKAP, IMMT, IMPA1, IMPDH2, INCENP, INF2, ING5, INIP, INO80, INO80B, INPP1, INPP5F, INPPL1, INSR, INTS1, INTS10, INTS12, INTS13, INTS3, INTS5, INTS6, INTS7, INTS8,
IP6K1, IPMK, IPO11, IPO13, IPO5, IPO7, IPO8, IPO9, IQCB1, IQGAP1, IQGAP3, IQSEC1, IRAK1, IRAK4, IREB2, IRF2BP1, IRF2BP2, IRF2BPL, IRS1, IRS2, ISCA1, ISCU, ISG20L2, ISL2, ISM2,
ISOC2, ITGA2, ITGAV, ITGB1, ITGB1BP1, ITGB3BP, ITGB4, ITIH1, ITPKB, ITPR1, ITPR2, ITPR3, ITPRIP, ITPRIPL2, ITSN1, ITSN2, IVNS1ABP, IWS1, JADE1, JADE2, JADE3, JAG1, JAGN1, JAKMIP2, JKAMP,
JMJD1C, JMY, JPH1, JPH2, JPT1, JPT2, JTB, JUN, JUNB, JUND, JUP, KALRN, KANK1, KANK2, KANSL1, KANSL2, KANSL3, KAT14, KAT5, KAT6A, KAT7, KATNA1, KATNIP, KCMF1, KCNH5,
KCNK5, KCNMB1, KCTD1, KCTD10, KCTD12, KCTD15, KCTD3, KCTD5, KCTD7, KDELR3, KDM1A, KDM1B, KDM2A, KDM2B, KDM3A, KDM3B, KDM4A, KDM5A, KDM5B, KDM5C, KHDC4, KHDRBS1, KHSRP, KIAA0232, KIAA0319L,
KIAA1217, KIAA1549, KIDINS220, KIF11, KIF13A, KIF13B, KIF14, KIF15, KIF18A, KIF18B, KIF1B, KIF1C, KIF20A, KIF21A, KIF21B, KIF22, KIF23, KIF24, KIF2C, KIF3A, KIF3B, KIF4A, KIF5B, KIF7, KIF9,
KIFAP3, KIFC1, KIZ, KLC2, KLC3, KLC4, KLF10, KLF16, KLF3, KLF4, KLHL25, KLHL4, KMT2A, KMT2B, KNL1, KNOP1, KNSTRN, KPNA1, KPNA2, KPNA3, KPNA4, KPNA5, KPNA6, KPNB1, KPRP,
KRABD2, KRAS, KRI1, KRR1, KRT1, KRT10, KRT13, KRT14, KRT17, KRT18, KRT2, KRT25, KRT7, KRT74, KRT8, KRT80, KRT9, KRTCAP2, KSR1, KTI12, KTN1, KYNU, L1CAM, L3MBTL2, L3MBTL3,
LACTB2, LAMTOR1, LAP3, LARP1, LARP1B, LARP4, LARP4B, LARP7, LAS1L, LASP1, LATS1, LATS2, LBH, LBR, LCK, LCOR, LDHB, LDHC, LDLR, LDLRAP1, LEMD2, LEMD3, LEO1, LGTN, LHPP,
LIFR, LIG1, LIG3, LIMA1, LIMCH1, LIMD1, LIMK1, LIMK2, LIMS2, LIN37, LIN52, LIN54, LIN9, LLGL2, LMBRD1, LMF2, LMNA, LMNB1, LMNB2, LMO7, LMTK2, LNPEP, LNPK, LNX2, LOXL1,
LPCAT4, LPIN1, LPIN2, LPIN3, LPP, LRATD2, LRBA, LRCH3, LRCH4, LRFN4, LRIF1, LRP10, LRR1, LRRC40, LRRC41, LRRC47, LRRC59, LRRC8A, LRRC8D, LRRFIP1, LRRFIP2, LRSAM1, LRWD1, LSG1, LSM11,
LSM14A, LSM14B, LSR, LTAP1, LTBR, LTV1, LUC7L, LUC7L2, LUC7L3, LUZP1, LY6K, LY75, LYAR, LYN, LYSMD3, LYST, M6PR, MACF1, MACIR, MACROH2A1, MAD1L1, MAD2L1BP, MADD, MAF1, MAFG,
MAFK, MAGEA1, MAGED2, MAK16, MALT1, MAML1, MAMLD1, MAP1A, MAP1B, MAP1S, MAP2, MAP2K1, MAP2K2, MAP2K3, MAP2K4, MAP2K5, MAP2K6, MAP3K1, MAP3K11, MAP3K2, MAP3K21, MAP3K3, MAP3K5, MAP3K6, MAP3K7,
MAP3K8, MAP4, MAP4K2, MAP4K4, MAP7, MAP7D1, MAP7D3, MAPK1, MAPK14, MAPK3, MAPK4, MAPK6, MAPK7, MAPK8, MAPKAP1, MAPKAPK2, MAPKAPK5, MAPRE2, MAPRE3, MAPT, MARCHF7, MARCKS, MARCKSL1, MARF1, MARK1,
MARK2, MARK3, MARS1, MARVELD2, MAST2, MAST3, MASTL, MAT2A, MAT2B, MATK, MATR3, MAVS, MAX, MAZ, MBD1, MBD2, MBD3, MBD4, MBIP, MBNL2, MBOAT7, MCAM, MCL1, MCM10, MCM2,
MCM3, MCM3AP, MCM4, MCM5, MCM6, MCM7, MCM8, MCM9, MCMBP, MCMDC2, MCPH1, MCRS1, MCTP2, MDC1, MDFIC, MDH1, MDN1, MEA1, MEAF6, MECOM, MECP2, MED1, MED12, MED12L, MED13,
MED13L, MED14, MED15, MED16, MED17, MED19, MED23, MED24, MED30, MED31, MED8, MEF2A, MEF2D, MEIS1, MELK, MEN1, MEPCE, MET, METAP2, METTL13, METTL16, METTL18, METTL2B, METTL3, MFAP1,
MFF, MFSD11, MGA, MGME1, MGP, MGRN1, MIA3, MICAL1, MICAL3, MICALL1, MICALL2, MICU2, MID1, MIDEAS, MIEF1, MIEF2, MIER1, MIER3, MIF4GD, MIGA2, MINDY1, MINDY3, MINK1, MIOS, MIR1244-1,
MIR4315-1, MIR4315-2, MIS18A, MIS18BP1, MISO1, MISP, MITF, MKI67, MKNK1, MKNK2, MLF2, MLH1, MLKL, MLLT1, MLLT10, MLLT3, MLST8, MLXIP, MMACHC, MRTFA, MRTFB, MTARC2, MTRES1, NCBP3, NIBAN1,
NIBAN2, NOP53, OGA, PATJ, PAXX, PCLAF, PHF24, PIMREG, POGLUT2, POLR1G, PRMT2IP, PUM3, RACK1, RAMAC, RETREG2, RETREG3, RIDA, RIOX2, RIPOR1, RMP64, RUBCN, SACK1D, SACK1G, SACK1H, SHTN1,
SLF1, SLF2, SPRING1, TASOR, TEPSIN, TLE5, TMEM131L, TMEM94, TSLIG2, USF3, UTP25, UTP4, VIRMA, VPS50, VSIR, WASHC2C, WASHC4, WASHC5

Gene set: uterine cervix
A constricted portion of an organ or part; especially: the narrow outer end of the uterus. (BRENDA Tissue and Enzyme Source Ontology, BTO_0001421)
